NFAT5 (nuclear factor of activated T cells 5)
Homo sapiens, ChEA3 tissue library, heart

Content: genes co-expressed with the factor in samples of this tissue

Co-expressed genes (300):
ELK4, RP11-124L9.2, EIF2AK2, RP11-47I22.4, AP000769.1, TRIP11, SULT1B1, YIPF4, UTRN, INO80D, XKR9, PFN1P2, HYCC2, NHSL2, LDB2, EPB41L4A, PTPRB, HMBOX1, MYCBP2, SMG1P1, GAN, ANKRD36C, VPS13B, ZNF493, TM4SF18,
ATF7, HLA-V, FNDC3A, AC012513.4, WHAMMP2, KMT2E, SPEN, STK4, ZNF37BP, CCDC144A, NOPCHAP1, RP11-226E21.4, PREX2, RP11-9J18.1, PEAK1, NPM1P29, NPM1P26, DGKE, CFAP54, ZBTB20, NKTR, EFCAB3, RPL7P7, FLI1, REV3L,
HMGB1P14, BRAF, RPL7P52, ZNF490, GPATCH2L, TCF4, RP3-472M2.2, TMEM212, TAF1, FAM228B, RASGRF2, ZNF605, RP11-153M7.3, SRGAP1, FAM241A, DOCK9, KIAA2012, PLEKHG1, KCNB1, AC012066.1, KYNU, REL, CCDC39, STXBP4, MPV17L,
ZNF546, SSTR2, RP5-1049G16.4, MIPOL1, NR5A2, SLC3A1, KAT6B, SIGLEC8, DIAPH2, OR7E2P, KMT2A, THSD7A, NBPF20, TBC1D8B, SHPRH, BMPR2, POLK, GJA1P1, NDUFA9P1, RAB11FIP1P1, PUS7L, ZNF829, AC003080.4, INSYN2A, ZNF793,
SMAD1, ANO2, KIF6, DNAL1, MCPH1, ZNF292, AVL9, ATP5MGL, MECOM, ZNF562, FRYL, NSRP1, RP11-488L18.4, KLRD1, TULP4, PLCB1, FAM221A, HELB, ZNF26, PROX2, ANKRD36, NCOR1, TAS2R3, SCART1, LRRC37A16P,
NRP1, ASH1L, ZNF736, EFCAB14, AGO3, HERC1, ZNF674, PTPRG, CDKL5, ALPK1, BIRC6, BCLAF3, CTD-3236F5.1, RASGRP3, CREB1, ATXN7, RP1-224A6.8, NPIPB4, MTO1, USP8, RGR, RORA, IYD, AKAP13, ORC4,
TNR, RP4-814D15.1, BLOC1S6, DNM1P51, FAM151B, FAM227A, LATS1, RP11-211A18.2, DDX6, ZBED6, PRDM2, ZNF280D, RP11-83A24.1, ZNF552, ST3GAL6, ZNF717, YTHDC2, GOLGA6L22, WDFY3, AC092881.1, TMEM45A, CA5B, RBMS3, KCNJ6, GLRA3,
RP11-631M21.7, ATAD2B, ESR2, GLRA1, CASP10, BAZ2B, RPSAP6, DMXL2, INTU, LRRC8B, POU5F2, FBXL4, ELK3, EPB41L5, TPH2, CALCRL, ZNF808, BMS1P1, ABCA9, ZNF37A, EPC1, RAB11FIP2, TNRC18P1, SECISBP2L, SLC13A4,
RP11-147I3.1, C3orf49, RP11-157L3.11, GLCE, RP11-391L3.5, DICER1, CCDC171, CTD-2245F17.3, CLMN, UBE2V1P1, RALGAPA1, ERG, ZNF345, RALGAPA2, BMS1P10, HSD17B2, RRN3P1, RP13-210D15.8, ALMS1, TMF1, AC013474.4, PTEN, CCDC122, GVINP1, MEGF11,
MFAP3, OR7E128P, RLIMP1, TSPAN14, ANK3, RPAP2, CDC14A, AC006355.3, RP11-568K15.1, APOL4, EFHC1, AP005901.1, LRRC37A4P, ERCC4, DDX18P5, TAS2R18P, STX17, DDX18P1, CECR7, CNOT6L, EMCN, CCR4, RP11-252A24.2, SASH1, SMG1P5,
ATR, ERCC6L2, SMG1P3, LRRTM2, HSPE1P10, OR11A1, ZNF549, AC156455.2, DENND11, SMG1P4, HP1BP3, AC007790.4, CSMD3, RP11-536C10.3, SMG1, VTI1A, RP11-767L7.2, RP11-30L15.4, NCMAP, MAPK6P3, ZNF470, CCDC144BP, IQCK, CEP295NL, MCM9,
LRCH3, ZNF462, PLA2G7, SCIN, SMIM31, RDH16, TEK, PARP14, ADAM32, NFIB, ZNF333, CAPS2, ZC3H11D, ZNF442, MYO9A, ZBTB35, DDX60L, AL023806.1, RSF1, CPEB2, GIGYF2, ALG11, ADGRF5, RP11-791G16.2, RP11-12A20.7
